# resistance to chemicals: decreased (nourseothricin)

Organism: Candida albicans SC5314
Source: Candida Genome Database phenotype annotations

Genes whose perturbation gives this phenotype (8):
- CAALFM_C307420WA (uncharacterized protein): null, heterozygous diploid, classical genetics, repressible allele under non-repressive conditions, i.e. as , reduced growth under conditions of translational inhibition PMID:34764269
- HCR1 (translation initiation factor eIF3 subunit j): null, heterozygous diploid, classical genetics, repressible allele under non-repressive conditions, i.e. as , reduced growth under conditions of translational inhibition PMID:34764269
- TIF34 (translation initiation factor eIF3 subunit i): null, heterozygous diploid, classical genetics, repressible allele under non-repressive conditions, i.e. as , reduced growth under conditions of translational inhibition PMID:34764269
- TIF35 (translation initiation factor eIF3 subunit g): null, heterozygous diploid, classical genetics, repressible allele under non-repressive conditions, i.e. as , reduced growth under conditions of translational inhibition PMID:34764269
- CAALFM_C502660CA (uncharacterized protein): null, heterozygous diploid, classical genetics, repressible allele under non-repressive conditions, i.e. as , reduced growth under conditions of translational inhibition PMID:34764269
- NIP1 (translation initiation factor eIF3 subunit c): null, heterozygous diploid, classical genetics, repressible allele under non-repressive conditions, i.e. as , reduced growth under conditions of translational inhibition PMID:34764269
- TIF33: null, heterozygous diploid, classical genetics, repressible allele under non-repressive conditions, i.e. as , reduced growth under conditions of translational inhibition PMID:34764269
- RPG1A (translation initiation factor eIF3 subunit a): null, heterozygous diploid, classical genetics, repressible allele under non-repressive conditions, i.e. as , reduced growth under conditions of translational inhibition PMID:34764269

Parent terms: is a resistance to chemicals: decreased
